Organism: Homo sapiens
Source: Harmonizome dataset HPO Gene-Disease Associations
Set type: phenotype
Association: gene-phenotype associations by mapping disease genes to disease phenotypes
Measurement: association by data aggregation

Genes (23):
- NPM1 (nucleophosmin 1)
- KMT2A (lysine methyltransferase 2A)
- KIT (KIT proto-oncogene, receptor tyrosine kinase)
- NUP214 (nucleoporin 214)
- SH3GL1 (SH3 domain containing GRB2 like 1, endophilin A2)
- MLF1 (myeloid leukemia factor 1)
- JAK2 (Janus kinase 2)
- ARHGEF12 (Rho guanine nucleotide exchange factor 12)
- CEBPA (CCAAT enhancer binding protein alpha)
- DKC1 (dyskerin pseudouridine synthase 1)
- NSD3 (nuclear receptor binding SET domain protein 3)
- MLLT10 (MLLT10 histone lysine methyltransferase DOT1L cofactor)
- GFI1 (growth factor independent 1 transcriptional repressor)
- GMPS (guanosine monophosphate synthase)
- ETV6 (ETS variant transcription factor 6)
- RUNX1 (RUNX family transcription factor 1)
- LPP (LIM domain containing preferred translocation partner in lipoma)
- NSD1 (nuclear receptor binding SET domain protein 1)
- PICALM (phosphatidylinositol binding clathrin assembly protein)
- SBDS (SBDS ribosome maturation factor)
- BRCA2 (BRCA2 DNA repair associated)
- CBFB (core-binding factor subunit beta)
- FLT3 (fms related receptor tyrosine kinase 3)

Set: acute myeloid leukemia
A myeloid leukemia that is characterized by the rapid growth of abnormal white blood cells that accumulate in the bone marrow and interfere with the production of normal blood cells. (Human Disease Ontology, DOID_9119)
Link: http://compbio.charite.de/hpoweb/showterm?id=HP:0004808
